GO term: JUN kinase kinase kinase activity
Species: Mus musculus
Database: Gene Ontology annotations
Description: Catalysis of the reaction: JNKK + ATP = JNKK phosphate + ADP. This reaction is the phosphorylation and activation of JUN kinase kinases (JNKKs).
Identifier: GO:0004706
Synonyms: JNKKK
Parent terms: is a MAP kinase kinase kinase activity
Aspect: molecular function
Evidence codes: IBA biological aspect of ancestor; IDA direct assay; IEA electronic annotation; ISO sequence orthology; ISS sequence or structural similarity

Genes annotated directly (5):
- Lrrk2 (leucine-rich repeat kinase 2): enables, IBA; IEA; ISO
- Map3k1 (mitogen-activated protein kinase kinase kinase 1): enables, IDA PMID:14967141; ISO; IEA
- Map3k11 (mitogen-activated protein kinase kinase kinase 11): enables, IBA; ISO
- Map3k20 (mitogen-activated protein kinase kinase kinase 20): enables, ISS; IEA; ISO
- Map3k5 (mitogen-activated protein kinase kinase kinase 5): enables, IEA; ISO

Genes annotated directly: enables, IBA (5):
Map3k10, Map3k21, Map3k9, Ripk1, Ripk2
